Organism: Homo sapiens
Source: Enrichr library CCLE Proteomics 2020
Set type: proteins with high abundance in a cell line or tissue by mass spectrometry
Resource: https://portals.broadinstitute.org/ccle

Genes (720):
ABCC10, ABCC6, ABHD10, ABHD11, ABHD17C, ABHD2, ABI3BP, ABL2, ABLIM1, ABLIM2, ACAA1, ACAA2, ACBD5, ACSL5, ACVR2A, ADD3, ADGRF5, ADGRG1, ADIPOR2, ADIRF, AFDN, AGAP1, AGR2, AIFM2, AK1,
AKAP1, ALCAM, ALDH1A2, ALDH1B1, ALDH1L1, ALDH2, ALDH4A1, ALPK1, ANKRD22, AOC1, AP1AR, AP1M2, APBB2, APCDD1, APOBR, ARHGAP32, ARHGAP39, ARHGEF10L, ARHGEF16, ARHGEF5, ARPIN, ARVCF, ASXL1, ATP1B1, ATP5IF1,
ATP5ME, ATP8A1, ATP8B1, ATPAF2, AUH, AUTS2, AXIN1, AZGP1, B3GALNT2, B3GNT3, BAIAP2L1, BAIAP2L2, BCAS1, BCKDHA, BCKDHB, BCL2L15, BDH1, BICDL2, BIN3, BSG, BSPRY, C18orf32, C19orf25, C19orf33, C1orf116,
C1orf198, C1orf21, C1orf226, C1QBP, C2orf42, C2orf72, C6orf132, C8orf82, C9, CADM4, CALB1, CALB2, CALML4, CAMSAP3, CAPN5, CARMIL1, CASK, CASP6, CBX8, CCDC126, CCDC138, CCDC6, CCND2, CD27, CD2AP,
CD4, CD46, CD47, CD9, CDC42EP5, CDH1, CDH17, CDH19, CDK19, CDPF1, CDS1, CDX2, CDYL2, CEACAM1, CEACAM5, CEBPG, CEMIP, CEP170B, CEP68, CES3, CHCHD6, CHMP4C, CHRNE, CIB1, CKMT1A,
CLCN3, CLDN3, CLDN7, CLIC5, CLINT1, CLRN3, CLTB, CMTM4, CNNM4, COA6, COMTD1, COQ3, COQ4, COQ5, COQ9, CORO1B, COX18, COX5A, COX6A1, COX6B1, CPLX1, CRACD, CRACR2B, CROCC, CRPPA,
CRY1, CRYBG1, CSTF2, CTDSP1, CTDSPL, CTNNBIP1, CTNND2, CTSE, CTTN, CUL9, CXCL1, CYB5A, CYP2S1, DAD1, DBP, DCAF12, DCX, DDAH1, DENND4C, DFFB, DHRS11, DHRS4, DHRS4L1, DKK1, DLG1,
DLG3, DLGAP1, DMKN, DMRTA2, DMTN, DOP1A, DPEP1, DPM3, DSC2, DSG2, DUSP23, DUSP28, E2F4, E2F6, EAF2, ECHS1, EEPD1, EIF5A2, ELMO3, EMC6, ENPP4, EPB41L1, EPB41L4B, EPCAM, EPHA6,
EPHB2, EPHB3, EPHX1, EPHX2, EPHX4, EPN3, EPS8, EPS8L1, EPS8L3, ERBB2, ERGIC1, ESRP2, ETFA, ETHE1, F11R, F2RL1, FAAH, FABP6, FAHD1, FAM13A, FAM169A, FAM3D, FAT1, FBLIM1, FBXO46,
FBXW5, FCGBP, FCHO2, FCSK, FDX1, FERMT1, FHL2, FMC1, FN3K, FNBP1L, FOXA1, FOXA2, FOXN3, FUCA2, FUOM, GADD45GIP1, GALNT5, GALNT6, GAREM1, GATA6, GATB, GATC, GCAT, GCNT3, GFER,
GFOD1, GFRA3, GLB1L, GLCE, GLRX5, GLYCTK, GNAQ, GORAB, GORASP1, GORASP2, GPA33, GPM6A, GPX2, GRPEL1, GSTK1, GSTT1, GTF2IRD1, GUK1, GULP1, H3C15, HACD2, HAPLN1, HDHD3, HECW1, HEPH,
HEXIM2, HIBCH, HLA-DQB2, HMG20A, HMGCS2, HMGN5, HMOX2, HNF1B, HNF4A, HNRNPAB, HNRNPC, HOOK2, HOXA13, HOXB13, HPCAL4, HRAS, HSCB, HSD17B4, HSD17B8, HSPA9, HSPD1, HSPE1, HTATSF1, IBA57, IFI30,
IGFBP4, IGHD, IL17RD, IL18, IL1R2, IL33, INAVA, ING1, IRF6, IRS2, ISCU, ITGA6, ITGB4, ITGB7, ITPR2, IVD, JOSD1, JPH1, KATNAL2, KCNK1, KCTD14, KGD4, KIAA1191, KIAA1671, KITLG,
KLF3, KLF4, KLF5, KLHL24, KLK10, KLK6, KRAS, LAD1, LAMTOR2, LAMTOR3, LDHD, LEO1, LETM1, LGALS3BP, LGALS4, LIAS, LIME1, LIN7C, LLGL2, LRATD1, LRG1, LRRC1, LSR, MAGI1, MAP2K6,
MAP7, MAPK13, MARCKSL1, MARS2, MARVELD2, MBLAC1, MBNL2, MBP, MCAT, MCCC2, MCEE, MCRIP2, MECR, MESD, MFAP1, MFAP3, MGAT5, MGST1, MICALL2, MICOS13, MIER3, MISP, MKNK2, MLEC, MLPH,
MLYCD, MME, MMP15, MNT, MORC4, MPND, MPO, MPP3, MPP7, MPZL2, MRM3, MRPL1, MRPL12, MRPL13, MRPL14, MRPL15, MRPL17, MRPL19, MRPL23, MRPL32, MRPL33, MRPL38, MRPL39, MRPL4, MRPL40,
MRPL41, MRPL42, MRPL43, MRPL46, MRPL49, MRPL50, MRPL52, MRPL53, MRPL54, MRPL55, MRPL58, MRPL9, MRPS17, MSI2, MSLN, MSRB2, MST1R, MTARC1, MTARC2, MUC13, MUC2, MUC5AC, MUC5B, MUC6, MVB12A,
MYCN, MYO1D, MYO5B, MYO7B, MYT1L, NAB1, NAGS, NBL1, NCKIPSD, NCOR1, NDRG2, NDUFA3, NDUFA5, NDUFA8, NDUFAF2, NDUFAF3, NDUFAF5, NDUFAF8, NDUFS4, NDUFS6, NDUFV2, NDUFV3, NEBL, NECTIN3, NEDD4L,
NEO1, NFIA, NFIX, NFS1, NHP2, NHSL3, NOL4L, NOSTRIN, NR1D1, NUDT8, NUDT9, NUMB, OCIAD2, OCLN, OMA1, OTULINL, OXSM, PABPN1, PAK1, PALD1, PARS2, PCBD1, PCBD2, PCCB, PCDH1,
PCDH9, PCDHB10, PCDHB16, PCSK6, PCSK9, PCYT1A, PCYT1B, PDF, PDHB, PDHX, PDXK, PDZD11, PERP, PEX14, PFKFB2, PHLPP1, PHLPP2, PICK1, PIGU, PIK3C2B, PKP2, PKP3, PKP4, PLCB3, PLCD3,
PLCZ1, PLEK2, PLEKHA1, PLEKHA6, PLEKHA7, PLEKHG3, PLPP2, PLS1, PNPLA4, PNPO, POM121C, POMGNT2, PPA2, PPL, PPP1R12C, PPP1R15A, PPP1R1B, PPP1R27, PPP1R9A, PPRC1, PRAG1, PRDM1, PRDM10, PRDM16, PROC,
PROCR, PRR5, PRSS3, PRTN3, PTGR3, PTPRD, PTPRK, PTRH1, PWWP2B, PYURF, RAB11FIP1, RAB17, RAB20, RAB25, RAB27B, RABGAP1L, RAD51C, RASSF7, RAVER2, RBM45, RBM47, RCC1, REG4, REXO1, RFLNA,
RHBDD1, RHOF, RILP, RIOK1, RNASE1, RNASE6, RPL22L1, RPP21, RTCB, RTKN, RUBCN, S100A14, S100A16, S100A5, S100P, SACK1B, SACK1H, SAP30L, SCARB2, SCO1, SCOC, SCP2, SDC1, SDHB, SDHC,
SDHD, SDSL, SEC16A, SELENBP1, SELENOF, SERINC1, SERPINB5, SFN, SFT2D1, SH2D3A, SH2D4A, SH3BGRL2, SH3BP5, SH3D19, SHB, SHROOM1, SHROOM3, SHTN1, SIAE, SIGIRR, SIPA1L1, SIRT3, SLC12A2, SLC1A1, SLC25A10,
SLC25A21, SLC25A22, SLC25A23, SLC27A2, SLC30A1, SLC67A1, SLPI, SMAGP, SMIM20, SMPDL3B, SOD3, SORBS1, SORBS2, SORL1, SOX13, SOX9, SP7, SPHK2, SPINK5, SPINT1, SPR, SPRYD4, SPTBN1, SPTBN4, ST14,
STAM, STARD10, STARD5, STOML2, STUB1, STX3, STX4, SUCLG1, SUCLG2, SVIP, SYNGR2, SYTL1, SYTL2, SYTL4, TACC2, TADA2B, TBX3, TCEAL4, TCF7, TDRD3, TEF, TFF3, TGM5, THNSL1, TIMCC,
TIMM13, TJP1, TJP3, TM7SF3, TMEM147, TMEM35A, TMEM45B, TMEM51, TMEM63A, TMT1B, TNFSF9, TNRC6B, TNS4, TOM1, TOX, TP53I11, TPD52L1, TPPP, TPRN, TRIM2, TRIM37, TSFM, TSLIG3C, TSPAN15, TSPAN7,
TSPAN8, TSSC4, TTC19, TTC21B, TUBG1, TUFM, TYROBP, UBXN11, UCKL1, UGT1A3, UGT1A6, UGT8, UNC13B, USP54, USP6NL, VCAN, VGLL4, VIL1, VMAC, VSNL1, VWF, WASHC2A, WDR6, WNK2, XK,
XPNPEP3, YBX2, ZBED3, ZBTB41, ZBTB46, ZBTB7A, ZBTB7B, ZDHHC3, ZFP36L2, ZKSCAN3, ZMAT3, ZNF195, ZNF282, ZNF511, ZNF518A, ZNF616, ZNF688, ZNF703, ZNF710, ZNF845

Set: LS180 LARGE INTESTINE TenPx27
